Galloway-Mowat syndrome 9
Homo sapiens, GenCC gene-disease validity submissions

Identifier: MONDO:0030471

Genes (1):
- GON7 (GON7 subunit of KEOPS complex): strong (autosomal recessive, PanelApp Australia) PMID:31481669
